PFOCR Pathway Figure Associations 2024
Organism: Homo sapiens
Source: Harmonizome
Sets of genes/proteins extracted from pathway figures in research publications using optical character recognition, updated for 2024

## PMC2908393__F4
Apolipoprotein E and its receptors in Alzheimer's disease: pathways, pathogenesis and therapy (Pathway Figure Optical Character Recognition, )
Genes: IDE, LDLR, LRP1, VLDLR

## PMC3082271__F5
NVN for Putative CHS-Mediated (CHS4) Medicarpin Biosynthesis.Nodes in the network resemble individual genes, and the connecting edges represent coexpressed links (Pathway Figure Optical Character Recognition, )
Genes: MTR, NEU1, STS

## PMC3209350__F1
Synthesis, utilization, and regeneration of glutathione and regulation of mTORC1 activity (Pathway Figure Optical Character Recognition, )
Genes: GPX1, RHEB, TSC1, TSC2

## PMC3215943__F4
MOLECULAR MECHANISMS OF FEAR LEARNING AND MEMORY (Pathway Figure Optical Character Recognition, )
Genes: ARC, EGR1, MTOR, NPAS4

## PMC2893682__F7
Interaction scheme of Shh and activated Beta-catenin signaling (Pathway Figure Optical Character Recognition, )
Genes: CTNNB1, NOTCH2, SHH, SMO

## PMC2778660__F6
Network representation of p53, NFKB and cell cycle interactions (Pathway Figure Optical Character Recognition, )
Genes: E2F1, NFKB2, RELB

## PMC2933206__F7
Hypothetical model of how Str1 may affect cellular behavior via the Beta-catenin/LEF signal transduction pathway (Pathway Figure Optical Character Recognition, )
Genes: APC, CCND1, CDH1, CTNNB1, MYC

## PMC316360__F6
Interphase/S phase omission between the two meiotic divisions (Pathway Figure Optical Character Recognition, )
Genes: MOS, MYT1, WEE1

## PMC2779759__F7
Schematic model illustrating how Jun proteins regulate the TIMP-3, TACE, and TNFA pathway: Jun proteins transcriptionally activate TIMP-3 expression, which is responsible for TACE inhibition (Pathway Figure Optical Character Recognition, )
Genes: JUNB, TIMP3, TNF

## PMC2719108__F2
Schematic representation of the renin angiotensin system (Pathway Figure Optical Character Recognition, )
Genes: ACE, ACE2, AR, ATR, DAP, REN

## PMC3049838__F3
Wnt signaling pathway activation in R1A deficient tumor cells (Pathway Figure Optical Character Recognition, )
Genes: APC, CTNNB1, GSK3B, LRP5, WNT3, WNT3A

## PMC2820748__F6
Sites within the early steps of the insulin signaling pathway affected by OGT and O-GlcNAcylation (Pathway Figure Optical Character Recognition, )
Genes: OGT, PDK1, SP1, STAT3

## PMC2766052__F8
The E3 Ubiquitin Ligase Triad3A Negatively Regulates the RIG-I/MAVS Signaling Pathway by Targeting TRAF3 for Degradation (Pathway Figure Optical Character Recognition, )
Genes: IRF3, IRF7, MAVS, TBK1, TRAF3

## PMC2788936__F3
Signaling and regulation of PRR-induced autophagy (Pathway Figure Optical Character Recognition, )
Genes: IL18, MYD88, TLR4

## PMC2723786__F1
BCL6 represses CHEK1 and suppresses DNA damage pathways in normal and malignant B-cells (Pathway Figure Optical Character Recognition, )
Genes: ATM, ATR, BCL6, CD40, CHEK1, IRF4

## PMC2764635__F1
The EGF activated ERK pathway: This is a schematic of the EGF activated ERK pathway beginning at the level of EGF binding to EGFR and finishing at the level of ERK; see the text for more details on the features and functions of the pathway (Pathway Figure Optical Character Recognition, )
Genes: CRK, EGF, EGFR, GRB2, RAF1

## PMC2925528__F1
Summary of the systemic involvement of choline-containing species and their potential relationship with inflammatory processes (Pathway Figure Optical Character Recognition, )
Genes: LTA, PC, PGF, TRA

## PMC2921576__F1
Schematic representation of hepatic methionine metabolism (Pathway Figure Optical Character Recognition, )
Genes: BHMT, CBS, GNMT, NNMT

## PMC2949087__F5
Mitochondria and neuroplasticity (Pathway Figure Optical Character Recognition, )
Genes: APP, BDNF, HTT, LRRK2, PINK1, TF

## PMC3132567__F8
Cross-talk between Epidermal Growth Factor Receptor and Hypoxia-inducible Factor-1A Signal Pathways Increases Resistance to Apoptosis by Up-regulating Survivin Gene Expression (Pathway Figure Optical Character Recognition, )
Genes: EGF, EGFR, VHL

## PMC307558__F1
TGFB signaling pathway (Pathway Figure Optical Character Recognition, )
Genes: CDC25A, CDK2, RHOA, SMAD4

## PMC2840045__F1
Innate immune responses in allotransplantation (Pathway Figure Optical Character Recognition, )
Genes: HMGB1, TLR2, TLR4

## PMC3215281__F7
Hijacking of the mismatch repair system to cause CAG expansion and cell death in neurodegenerative disease (Pathway Figure Optical Character Recognition, )
Genes: ERCC1, FEN1, OGG1, PCNA, XPA

## PMC2730990__F2
TGFB can leave you breathless (Pathway Figure Optical Character Recognition, )
Genes: APC, MBP

## PMC2853973__F1
Kaposi's sarcoma-associated herpesvirus and innate immunity (Pathway Figure Optical Character Recognition, )
Genes: CXCL10, IRF3, TBK1, TLR4

## PMC3227936__F1
EGFR signaling pathway (Pathway Figure Optical Character Recognition, )
Genes: EGF, GRB2, HBEGF, TGFA

## PMC2746948__F1
Apoptosis pathway (Pathway Figure Optical Character Recognition, )
Genes: APAF1, BID, FADD, FAS

## PMC2966110__F8
Stbd1 participation in glycogen metabolism and Stbd1 structure (Pathway Figure Optical Character Recognition, )
Genes: GAA, GABARAP, GABARAPL1, STBD1

## PMC2908393__F3
Apolipoprotein E and its receptors in Alzheimer's disease: pathways, pathogenesis and therapy (Pathway Figure Optical Character Recognition, )
Genes: BACE1, LRP1, LRP1B

## PMC2837360__F1
Canonical Wnt/Beta-catenin pathway (modified after ()) (Pathway Figure Optical Character Recognition, )
Genes: APC, DKK1, GSK3B, RSPO1

